Organism: Candida tropicalis MYA-3404
Source: Gene Ontology annotations
Aspect: biological process
Evidence codes: IEA electronic annotation

Genes annotated directly: acts upstream of or within, IEA (4):
- KEX2 (kexin)
- SHE3 (She3p)
- ECE1 (candidalysin)
- CTRG_04891 (serine-type carboxypeptidase)

GO term: symbiont-mediated cytolysis of host cell
A process mediated by a symbiont that results in the death of a host cell by means of the rupture of cell membranes and the loss of cytoplasm. The host is defined as the larger of the organisms involved in a symbiotic interaction.
Identifier: GO:0001897
Synonyms: cytolysis by organism of host cells; cytolysis by symbiont of host cells
Parent terms: is a symbiont-mediated killing of host cell; is a cytolysis in another organism
